# TORC1 complex

Organism: Homo sapiens
Source: Enrichr library Jensen COMPARTMENTS
Set type: proteins located in a subcellular compartment
Resource: http://compartments.jensenlab.org/

Genes (342):
AASDH, ACAD10, ACVRL1, AKT1, AKT1S1, AKT2, AKT3, ALK, AMBRA1, AR, ARF3, ATF4, ATG101, ATG12, ATG13, ATG14, ATG4B, ATG5, ATG7, ATIC, ATM, ATP7A, ATXN1, ATXN2, BCAS1,
BCAT2, BCL2L1, BCL2L11, BDNF, BECN1, BNIP3, BORCS6, BRSK2, BTRC, CAB39, CAD, CASP3, CCDC28B, CCND1, CD274, CD4, CD8A, CDK4, CDKL3, CDKN1B, CIP2A, COLGALT1, CREB1, CRTC1, CRTC2,
CRTC3, CTNNB1, CYP19A1, DAPK2, DBNDD1, DDB1, DDIT4, DDIT4L, DENND3, DEPDC5, DEPTOR, DRD1, EEF2, EEF2K, EFNA5, EGF, EGFR, EIF2AK3, EIF2AK4, EIF2B5, EIF2S1, EIF3F, EIF4A1, EIF4A2, EIF4B,
EIF4E, EIF4EBP1, EIF4EBP2, EIF4EBP3, EIF4G1, EIF5B, EIF6, ELOVL1, EMX1, EOMES, EPAS1, ERBB2, ESR1, FABP4, FASN, FAT1, FBXO32, FBXO45, FBXO9, FBXW7, FBXW8, FGF21, FKBP1A, FKBP1C, FKBP8,
FLCN, FNIP1, FOXC2, FOXO1, FOXO3, FOXP3, GABARAPL1, GABARAPL2, GCG, GEMIN6, GGPS1, GHRL, GLS, GLS2, GRB10, GRIA1, GSK3A, GSK3B, HAUS3, HIF1A, HIPK3, HK2, HRAS, HSA-MIR-490-3P, HSA-MIR-509-3P,
HSA-MIR-9-3P, HSP90AA1, IGF1, IGF1R, IKBKB, IL10, IL17A, IL6, ILDR2, INS, INSR, IRS1, IRS2, IRX3, IRX6, KDR, KEAP1, KLF15, KRAS, LAMTOR1, LAMTOR2, LAMTOR3, LAMTOR4, LAMTOR5, LARP1,
LARS1, LARS2, LDHD, LEP, LPIN1, LRP6, LRPAP1, MAF1, MAML2, MAP1LC3B, MAP1LC3B2, MAP2K1, MAP2K7, MAP4K3, MAPK11, MAPK3, MAPK8, MAPKAP1, MAPKAPK5, MASTL, MCCC2, MCL1, MCOLN1, MCRS1, MET,
MIOS, MIR7-3HG, MITF, MKNK1, MKNK2, MLST8, MLXIPL, MSI2, MSTN, MTOR, MYC, MYCBP2, MYCN, NDRG1, NEDD4L, NF2, NFE2L1, NGDN, NKAIN2, NOTCH1, NPR1, NPRL2, NPRL3, OAZ1, OPALIN,
ORM1, ORM2, OSBPL11, OTUD6B, PDCD4, PDK2, PDPK1, PFKFB3, PI3, PIH1D1, PIK3C3, PIK3CA, PIK3CB, PIK3CD, PIK3CG, PIM1, PIM2, PIP4K2C, PLD1, POLI, POLR3D, POLR3K, PPARG, PPP1R1B, PPP2CA,
PPP6C, PPP6R1, PPP6R2, PPP6R3, PREX1, PRKAA2, PRKDC, PRR18, PRR5, PRR5L, PTEN, PTPA, RAB1A, RALA, RALB, RAP2B, RASD2, RB1CC1, RHEB, RHEBL1, RHOA, RICTOR, RNF152, RPL22L1, RPS6,
RPS6KA1, RPS6KA2, RPS6KA3, RPS6KB1, RPS6KB2, RPTOR, RRAGA, RRAGB, RRAGC, RRAGD, RUFY4, SAG, SCD, SCGB1D4, SEC13, SEH1L, SESN1, SESN2, SESN3, SGK1, SGK3, SH3BGRL2, SH3BP4, SIK1, SIK2,
SIRT1, SIRT6, SLC1A5, SLC2A1, SLC2A4, SLC36A1, SLC36A4, SLC38A1, SLC38A2, SLC38A9, SLC3A2, SLC43A1, SLC43A2, SLC43A3, SLC7A5, SLC7A8, SLK, SMAD3, SMG1, SPMIP8, SQSTM1, SRC, SREBF1, SREBF2, STAT3,
STK11, STRADA, STRIP1, SUSD4, TAS1R1, TAS1R3, TBC1D4, TBC1D7, TBX21, TEAD1, TELO2, TFE3, TFEB, TGFB1, TIPRL, TNF, TNS1, TP53, TRIB3, TRIM63, TSC1, TSC2, TTI1, TTI2, UBE3A,
UHMK1, ULK1, ULK2, VEGFA, VGLL2, VGLL3, VGLL4, VPS39, WDR18, WDR24, WDR59, WIPI1, WNK2, XBP1, XPOT, ZKSCAN3, ZNRF2
